Organism: Mus musculus
Source: miEAA, GO Annotations indirect mature

microRNAs (28):
mmu-miR-466f-3p, mmu-miR-466l-5p, mmu-miR-329-3p, mmu-miR-29b-3p, mmu-miR-324-3p, mmu-miR-29a-3p, mmu-miR-541-5p, mmu-miR-190a-5p, mmu-let-7b-5p, mmu-let-7d-5p, mmu-miR-149-5p, mmu-miR-29c-3p, mmu-miR-3964, mmu-miR-297a-5p, mmu-miR-425-5p, mmu-miR-34b-5p, mmu-miR-15a-5p, mmu-miR-362-3p, mmu-miR-466i-5p, mmu-miR-9-5p, mmu-miR-17-5p, mmu-miR-411-5p, mmu-miR-466d-5p, mmu-miR-466i-3p, mmu-miR-7b-5p,
mmu-miR-124-3p, mmu-miR-181a-5p, mmu-miR-466k

microRNA set: D1 dopamine receptor binding (GO:0031748)
